Organism: Macaca mulatta
Source: Gene Ontology annotations
Aspect: biological process
Evidence codes: IEA electronic annotation

Genes annotated directly (1):
- VPS4B (vacuolar protein sorting 4 homolog B): involved in, IEA

GO term: late endosomal microautophagy
The autophagy process by which cytosolic proteins targeted for degradation are tagged with a chaperone and are directly transferred into and degraded in a late endosomal compartment.
Identifier: GO:0061738
Parent terms: is a microautophagy
